ABaraap
Caenorhabditis elegans, Alliance of Genome Resources curated wild-type expression

embryonic cell

Identifier: WBbt:0006272
Parent terms: is a embryonic cell

Genes expressed here (4):
- egl-18 (Putative transcription factor egl-18): (Nematoda Life Stage, in situ reporter) PMID:11532911
- elt-6 (Transcription factor elt-6): (Nematoda Life Stage, in situ reporter) PMID:11532911
- pes-1 (Forkhead box protein pes-1): (Nematoda Life Stage, in situ reporter) PMID:8162851
- ref-1 (Regulator of fusion ref-1): (Nematoda Life Stage, in situ reporter) PMID:16376329
